Abnormal pigmentation
Homo sapiens, Enrichr library DisGeNET

Set type: genes associated with a disease
Resource: https://www.disgenet.org

Genes (34):
- AGPAT2 (1-acylglycerol-3-phosphate O-acyltransferase 2)
- B3GALT6 (beta-1,3-galactosyltransferase 6)
- B4GALT7 (beta-1,4-galactosyltransferase 7)
- BSCL2 (BSCL2 lipid droplet biogenesis associated, seipin)
- CAV1 (caveolin 1)
- COL17A1 (collagen type XVII alpha 1 chain)
- DNAJC21 (DnaJ heat shock protein family (Hsp40) member C21)
- ERCC6 (ERCC excision repair 6, chromatin remodeling factor)
- ERCC8 (ERCC excision repair 8, CSA ubiquitin ligase complex subunit)
- FANCA (FA complementation group A)
- FANCC (FA complementation group C)
- FANCD2 (FA complementation group D2)
- FANCE (FA complementation group E)
- FERMT1 (FERM domain containing kindlin 1)
- FLNA (filamin A)
- FOS (Fos proto-oncogene, AP-1 transcription factor subunit)
- IKBKG (inhibitor of nuclear factor kappa B kinase regulatory subunit gamma)
- ITGB4 (integrin subunit beta 4)
- KRT5 (keratin 5)
- LAMA3 (laminin subunit alpha 3)
- LAMB3 (laminin subunit beta 3)
- LAMC2 (laminin subunit gamma 2)
- MFRP (membrane frizzled-related protein)
- PARN (poly(A)-specific ribonuclease)
- PORCN (porcupine O-acyltransferase)
- PPARG (peroxisome proliferator activated receptor gamma)
- RPS27 (ribosomal protein S27)
- SEMA4A (semaphorin 4A)
- SLCO1B1 (solute carrier organic anion transporter family member 1B1)
- SLCO1B3 (solute carrier organic anion transporter family member 1B3)
- SRD5A3 (steroid 5 alpha-reductase 3)
- TUBGCP6 (tubulin gamma complex component 6)
- VPS13B (vacuolar protein sorting 13 homolog B)
- WRAP53 (WD repeat containing antisense to TP53)
